NANOG 21062744 ChIP-ChIP HESCs Human
Homo sapiens, Enrichr library ChEA 2022

Study: PMID:21062744
Set type: target genes near binding peaks of a transcription factor in ChIP experiments
Resource: https://maayanlab.cloud/chea3/

Genes (654):
ABHD2 ABLIM1 ACP1 ACP6 ACSM4 ACTRT2 AGPAT1 AGTRAP AKAP1 AKAP3 AKT1S1 ALDH1B1 ALG14 ANKFY1 ANKMY2 ANKRD13A APH1A APLP2 APOA2 APOC1 ARHGAP1 ARHGAP26 ARHGAP28 ARHGEF18 ARID3B
ARID4B ARIH1 ARL4A ARL5B ARMCX1 ATN1 ATP1A3 ATP6V0C ATP6V1B1 AVPI1 B4GALNT2 B4GALT1 BACH1 BAIAP2 BAZ2A BCAT2 BCL7C BLCAP BLNK BLVRB BMI1 BNIP1 BPHL BRCA1 BRIP1
BTF3L4 C2CD3 CACYBP CALCOCO2 CALM3 CAMK2N1 CANX CAPN7 CASP3 CASQ2 CBX1 CBX5 CCDC106 CCDC14 CCDC9 CCKAR CCNK CDC27 CDC42EP4 CDCA8 CDK5RAP2 CDKAL1 CDKN1B CDS2 CELSR3
CENPO CHIC2 CHID1 CHORDC1 CHRNA9 CIC CKS1B CKS2 CLDN5 CLEC11A CLYBL CNOT10 CNOT6 COASY COL18A1 COL4A2 COMMD3 COPS7B COQ10A COQ7 CPEB3 CPEB4 CRIPTO CRMP1 CSRP2
CST3 CTF1 CTSF CXCR4 CXXC1 DAPK1 DAXX DBT DCLK2 DDAH1 DDIT3 DDIT4L DEDD2 DEK DGKZ DIXDC1 DLL1 DLX6 DMRTA2 DMTN DNAJC5 DSG2 DUSP1 ECHS1 EGLN1
EHBP1 EIF1 EIF2AK3 EIF2S2 EIF3B EIF4E1B EIF4EBP1 EIF4H ELK1 ELK4 EML4 ENO1 ENOPH1 EPC1 ERAS ERCC4 EREG ERH ESF1 ETF1 ETFB EVX1 EXT1 EZH1 F13B
FANCG FANK1 FASTKD2 FASTKD4 FBN2 FBXL19 FBXL3 FBXL4 FBXO27 FBXO46 FBXO7 FECH FERD3L FGB FGF8 FKBP1B FKBP5 FLAD1 FLCN FLI1 FLOT1 FLRT3 FOLR1 FRS2 FTSJ3
FUBP3 FUT9 FZD2 FZD8 G6PC3 GABARAP GAD1 GALNT1 GBP5 GCNT2 GFM2 GGA2 GIT2 GJB5 GLG1 GLI2 GMEB2 GMFB GMFG GNA13 GNAI3 GNL3L GPC4 GPC6 GPR19
GPR83 GPSM2 GRAP2 GRN GRSF1 GSK3A GSR GSTA4 GSX2 GTF3A HACL2 HADH HEATR1 HECTD3 HESX1 HEXIM1 HIC2 HIP1R HK2 HLF HMBOX1 HMG20A HMGA2 HMGCR HNRNPA1
HNRNPL HOOK1 HS2ST1 HS3ST3B1 HS6ST2 HUWE1 ICAM4 ICAM5 ID1 IDH2 IDUA IER3 IFT70B IGF1 IGF2BP2 ING4 IRAK1 IRX2 ITGA1 ITGA9 ITGB6 IVNS1ABP KATNB1 KCMF1 KCNH7
KCNJ8 KCNMB2 KHDRBS1 KHSRP KIF23 KIFC3 KLF5 KLHL12 KLHL2 KLHL26 KLHL5 KNTC1 KPNB1 L3MBTL2 LBR LCA5 LDB1 LDHAL6B LDLRAD3 LEMD2 LEPROT LHX1 LIAS LIMK2 LMBR1
LMBRD2 LMX1B LNPEP LPIN1 LPP LRRC2 LRRC23 LRRC28 LRRC39 LRRTM3 LSM12 LUZP1 MAGEH1 MAMDC4 MAML1 MAP3K6 MAPK4 MARCKS MARK2 MARS2 MAT2B MATN1 MAX MCTS1 MDC1
MDH1B MED21 MED24 MED25 MEIS2 METTL8 METTL9 MGAT1 MGRN1 MIER1 MKKS MLH3 MLLT6 MLXIP MMP14 MRAS MRPL11 MRPL15 MRPL37 MRPL52 MTDH MTF2 MTFR1 MTRF1L MTUS1
MYH9 MYL4 MYL6 MYO1E MZF1 NAPA NASP NBR1 NCK2 NCOA4 NDUFA9 NDUFB4 NEK3 NFATC2IP NFE2L1 NKAIN3 NKAIN4 NKIRAS1 NLK NOTUM NQO1 NRSN2 NSL1 NSMCE2 NSUN4
NSUN6 NUCKS1 NUMA1 NUP153 NUP54 NUP85 NUPR1 OAS2 OAZ2 OBSL1 OLFML2A ORMDL2 OS9 OSBP OSR2 OTOP1 PACSIN2 PAIP2B PAK4 PARK7 PARP1 PCCB PCDHGC4 PCDHGC5 PCSK1
PCSK1N PDCD7 PDCL PDE1A PDE6A PDE6D PDHA1 PEF1 PER1 PGA5 PHACTR1 PHF12 PHF20 PHF23 PHKB PIF1 PIM1 PIP4K2A PKIA PLA2G6 PLCE1 PLEKHB2 PLEKHF2 PLEKHG3 PLRG1
PMPCB PODXL POLE POLE4 POLR2D POLR3GL PORCN PPHLN1 PPM1B PPME1 PPP1R14A PPP1R15B PPP1R1A PPP1R3F PPP2R2B PPP2R5C PPP6C PRAM1 PRCC PRICKLE3 PRKG2 PRPS1 PRR11 PRR13 PSMB5
PSMC5 PSMD7 PTCH1 PTCH2 PTPN3 PXMP2 R3HDM1 RAB11FIP5 RAB19 RAB20 RAB3IP RAB4A RAB8B RAD23B RAI1 RALGPS2 RANBP17 RAPGEF1 RARG RASGRP2 RB1 RBBP7 RBM4 RBMX RCN1
RCOR2 RECQL5 RFX4 RHOF RMI1 RMND5B RNF182 RNF4 RNF5 ROR1 RPA2 RPE RPL15 RPL18 RPL22L1 RPL3 RPL30 RPL9 RPS17 RPS19 RPS23 RRAS RSRC2 RXFP3 SAE1
SAMD4B SAP30BP SBK1 SCARB2 SCGB3A1 SEC16A SEC63 SECISBP2 SEL1L SEMA5B SEPSECS SERINC5 SERTAD2 SERTAD3 SETD5 SF3B1 SFMBT2 SFRP5 SFXN1 SFXN3 SH3BP5L SH3YL1 SHC1 SIAE SIRT6
SLBP SLC12A4 SLC13A2 SLC15A1 SLC19A3 SLC1A3 SLC23A2 SLC25A27 SLC25A36 SLC26A2 SLC27A1 SLC2A3 SLC2A9 SLC35B4 SLC37A1 SLC37A3 SLC39A14 SLC41A1 SLC6A1 SLC7A7 SLC9A9 SLCO4C1 SLITRK5 SMAD2 SMCR8
SMS SNRPN SNX10 SOCS3 SOX12 SP1 SPA17 SPAG7 SPATS1 SPHK2 SPIC SPINT2 SREBF2 SRI SSTR2 ST6GALNAC3 ST8SIA1 STAC2 STAT4 STC2 STK35 SUMO3 SYPL2 TACC1 TANC1
TBC1D10B TBC1D13 TBL1XR1 TBL2 TBX20 TCEA3 TCEAL8 TCF3 TCP11 TEAD4 TESK2 TEX264 TFPT TFRC TGDS TGIF2 THRA TIAL1 TIGD2 TIMM17B TIMP1 TIMP4 TLE3 TLE6 TLR3
TM9SF4 TMEM138 TMEM160 TMEM184B TMEM39A TMEM45A TMEM60 TMEM87B TMEM98 TNFSF13 TNPO1 TOMM22 TOMM40L TRAF7 TRIM32 TRIM36 TRIM66 TRIM8 TRIP10 TRPM7 TSHZ1 TSPAN14 TSPAN15 TSPAN9 TTC8
TTLL5 TUBA1B TUBB2B TUFT1 UBAP2 UBB UBE2B UCHL1 UFC1 UFM1 UHRF2 ULK1 UPF2 UROD USF1 USP4 USP49 USPL1 VGLL4 VLDLR VPS53 WDR19 WDR45 WDR82 WIPI2
WIZ WSB2 WWC2 XPO1 XRCC6 YPEL2 YWHAB YWHAG YWHAZ ZBTB16 ZBTB2 ZBTB44 ZBTB46 ZBTB5 ZBTB6 ZC3H4 ZCRB1 ZDHHC1 ZDHHC15 ZDHHC17 ZFHX4 ZFP37 ZFP57 ZFYVE1 ZKSCAN5
ZMYND11 ZRANB2 ZSWIM4 ZW10
